Organism: Homo sapiens
Source: DisGeNET, all sources
Class: Neoplastic Process

Score 0.1 to 0.3 (1):
- GATA1 (GATA binding protein 1)

Score below 0.1, mostly text-mined (44):
RBM15, MRTFA, RUNX1, CBFA2T3, CCR7, MECOM, JAK3, MAL, MPO, NUP98, GLIS2, MIR100HG, ABL1, ATM, CD38, CSF1R, ETV6, EVPL, BPTF, GP1BA, MNX1, RBPJ, IL1A, IL1B, ITGAL,
KMT2A, NRAS, PDGFB, ABCB1, KDM5A, SRF, TP53, MLLT10, ABCG2, FXR2, ESPL1, RBM6, CLEC10A, TBC1D9, ISCU, CCDC28A, IGHV1-12, MIR99AHG, MIR125B2

Disease: Childhood Acute Megakaryoblastic Leukemia
UMLS: C0279650
